atrial heart septal defect 4
Xenopus laevis, Alliance of Genome Resources disease annotations

An atrial heart septal defect type 4 that has material basis in mutation in the TBX20 gene.

Identifier: DOID:0110109
Synonyms: ASD4; atrial septal defect 4; TBX20-related condition; TBX20-RELATED DISORDER
Parent terms: is a atrial heart septal defect; is a genetic disease
Evidence codes: IEA electronic annotation

Associated genes (1):
- tbx20.L (T-box 20 L homeolog): implicated via orthology, IEA based on TBX20 (Hsa)
